Organism: Candida albicans SC5314
Source: Gene Ontology annotations
Aspect: biological process
Evidence codes: IBA biological aspect of ancestor; IMP mutant phenotype

Genes annotated directly (2):
- BNI1 (formin): acts upstream of or within, IMP PMID:16855023
- RET2 (coatomer subunit delta): involved in, IBA

GO term: Golgi localization
Any process in which the Golgi is transported to, and/or maintained in, a specific location within the cell.
Identifier: GO:0051645
Synonyms: establishment and maintenance of Golgi localization; Golgi apparatus localization; Golgi body localization; Golgi localisation
Parent terms: is a organelle localization
